CENPBD1 (CENPB DNA-binding domain containing 1, pseudogene)
Homo sapiens, ChEA3 tissue library, innate immunity

Content: genes co-expressed with the factor in samples of this tissue

Co-expressed genes (300):
PLD2, KIAA2013, PLIN3, FAM110A, DOK1, ABCC3, B3GALT4, WBP2, ARPC1B, CORO1B, FADD, ARRB2, TWF2, STXBP2, RNPEPL1, BCKDK, RNH1, SPI1, TIPE2, TPRG1L, NECAP2, ATP6V0E1, RNASEK, RAB1B, ARPC4,
C14orf119, SLC8B1, ATOSB, ILRUN, EMC3, NIT1, MYO1C, PHETA2, CSRP1, SIRPA, ATP6V0B, ARL11, PPM1M, SUMO3, RHOG, TOR4A, UNC13D, AUP1, SHKBP1, OVCA2, HOMEZ, ESRRA, ZFYVE27, KDM8, CXCL16,
GNB2, EHBP1L1, IFFO1, TFE3, PGAP6, TMEM250, PFN1, ILK, GGA1, MGAT1, MAP3K11, TMED9, CTDSP1, FBXW5, RNPEP, NELFB, GNA15, ARMC7, FTH1, SPR, ABHD8, IMPDH1, NAA60, COMMD5, CPT2,
GAS2L1, ZBTB45, PDE4A, DBNDD2, THEMIS2, CLCN7, LGALS1, DEF8, ARMH3, TNFRSF1A, ZNF707, SLC39A1, OAZ2, SLC25A11, HCLS1, APOBR, ZFPL1, MVP, TMEM203, FERMT3, TUBGCP2, HPS1, LTBR, PIGS, CTDNEP1,
ALDH16A1, STYXL1, STK16, ARAP1, AP2M1, TALDO1, ZNF524, PDXK, TMEM127, RAB34, BRI3, EIF4E2, VPS37C, GMIP, PTPN6, CD81, ENG, BAX, PNPLA6, HPS6, NAGPA, GSS, SLC61A1, SLC43A2, DAGLB,
EML3, TSC22D4, ATP6AP1, PITPNA, CD151, SNX8, TST, NR1H2, CTSZ, METTL25B, DPP9, UBTD1, HCK, SHARPIN, SLC4A2, PGP, WWP2, FMNL1, NAGS, ZFYVE19, PI4K2A, GSN, SH3BP1, APEX2, CHKB,
SLC66A1, JTB, AGPAT2, MYO1F, PRR13, GET3, TMEM150A, GBA1, TMEM14C, IL17RC, NUDT18, TMEM102, PPP1R12C, SLC3A2, COMMD7, MAP1S, NDUFA8, MLX, GRINA, RALY, OAZ1, ZNF710, CTSH, RP11-2C24.9, PISD,
PLEKHO2, ARPC2, CD2BP2, C8orf82, CYB561D2, DOK2, VMA12, GLIPR2, CYB561D1, CHPF2, SPSB2, KCTD17, GSTO1, HM13, GNAI2, IL13RA1, ATP6V0D1, ANXA11, SPRYD3, PPP1R7, ARF5, GPSM3, EEF2KMT, PYCR2, TBC1D22A,
SNX33, COLGALT1, CCNQ, TRAPPC14, CPTP, TMBIM1, ACP2, KEAP1, DEDD2, PTGES2, SSNA1, TCIRG1, MRPL34, MAN2B1, ATG7, SLC66A2, ACTR1A, KXD1, MOGS, SSH3, SPINT1, MCRS1, NIBAN2, GPX4, ZMYND15,
SNAPC2, USB1, DNAJB12, ANAPC2, PGD, CCDC28A, VPS18, ABCF3, CFL1, SNX1, FLII, S100A10, TANGO2, PILRA, IKBKG, IL10RB, VAC14, WIPI2, COMT, PPP4C, FHOD1, S100A6, HMGCL, B3GAT3, PNPLA2,
QSOX1, ORAI1, PNKD, LYG1, VPS11, NEU1, RFNG, ARHGAP22, MPDU1, C8orf58, PLXND1, DAXX, CHCHD1, ABTB1, RGS10, SYNGR2, CHTF8, WIPF1, ASL, CBR1, WDR81, PRKCD, LRP10, TOR2A, CDIPT,
PACC1, ARHGAP30, SMARCD2, SLC16A3, SASH3, UBAC1, EMC10, PHETA1, GRN, PTPA, KIFC3, TELO2, SLC10A3, SIGLEC9, MAPKAPK3, RGS19, TPRN, NADSYN1, AP2S1, NLRX1, VAMP8, PHKG2, RANBP3, PLEK2, TARBP2
